Gene set: GOBP_REGULATION_OF_CHROMOSOME_CONDENSATION
Species: Homo sapiens
Database: MSigDB 2026.2.Hs, GO biological process
Description: regulation of chromosome condensation
Exact source: GO:0060623

Members (10):
- BAZ1B (bromodomain adjacent to zinc finger domain 1B)
- CCNB1 (cyclin B1)
- CTPS1 (CTP synthase 1)
- EP300 (EP300 lysine acetyltransferase)
- NCAPD2 (non-SMC condensin I complex subunit D2)
- NCAPG (non-SMC condensin I complex subunit G)
- NCAPH (non-SMC condensin I complex subunit H)
- SMARCA5 (SNF2 related chromatin remodeling ATPase 5)
- SMC2 (structural maintenance of chromosomes 2)
- SMC4 (structural maintenance of chromosomes 4)
